GO term: collagen type XXVII trimer
Species: Homo sapiens
Database: Gene Ontology annotations
Description: A collagen homotrimer of alpha1(XXVII) chains. These trimers form thin, non-striated fibrils. Type XXVII collagen triple helices play a role during the calcification of cartilage and the transition of cartilage to bone.
Identifier: GO:1990325
Parent terms: is a fibrillar collagen trimer
Aspect: cellular component
Evidence codes: IEA electronic annotation; NAS non-traceable author statement; TAS traceable author statement

Genes annotated directly (1):
- COL27A1 (collagen type XXVII alpha 1 chain): part of, TAS PMID:21421911; NAS PMID:29853175; IEA
